regulation of organelle transport along microtubule (GO:1902513)
Rattus norvegicus, miEAA, GO Annotations indirect mature

microRNAs (1):
- rno-miR-26a-5p
